Relations of Homo sapiens SNORA6 in curated interaction databases, through Pathway Commons

SNORA6 interacts with ENO1 (BioGRID) [PMID 22658674]; HNRNPH1 (BioGRID) [PMID 26760575]; MOV10 (BioGRID) [PMID 22658674]; NXF1 (BioGRID) [PMID 22658674]; RNA18S5 (IntAct) [PMID 27184079]; SHMT2 (BioGRID) [PMID 22658674].